Organism: Escherichia coli K-12
Source: Gene Ontology annotations
Aspect: biological process
Evidence codes: IEA electronic annotation

Genes annotated directly (2):
- folP (dihydropteroate synthase): involved in, IEA
- metH (cobalamin-dependent methionine synthase): involved in, IEA

Further genes annotated to more specific terms (19):
- abgA (p-aminobenzoyl-glutamate hydrolase subunit A)
- abgB (p-aminobenzoyl-glutamate hydrolase subunit B)
- fau (5-formyltetrahydrofolate cyclo-ligase)
- folA (dihydrofolate reductase)
- folB (dihydroneopterin aldolase)
- folC (bifunctional folylpolyglutamate synthetase/dihydrofolate synthetase)
- folD (bifunctional methylenetetrahydrofolate dehydrogenase/methenyltetrahydrofolate cyclohydrolase)
- folE (GTP cyclohydrolase 1)
- folK (2-amino-4-hydroxy-6-hydroxymethyldihydropteridine diphosphokinase)
- folM (dihydromonapterin reductase)
- folX (dihydroneopterin triphosphate 2'-epimerase)
- glyA (serine hydroxymethyltransferase)
- metE (cobalamin-independent homocysteine transmethylase)
- metF (5,10-methylenetetrahydrofolate reductase)
- nudB (dihydroneopterin triphosphate diphosphatase)
- pabA (aminodeoxychorismate synthase subunit 2)
- pabB (aminodeoxychorismate synthase subunit 1)
- pabC (aminodeoxychorismate lyase)
- purU (formyltetrahydrofolate deformylase)

GO term: pteridine-containing compound metabolic process
The chemical reactions and pathways involving any compound containing pteridine (pyrazino(2,3-dipyrimidine)), e.g. pteroic acid, xanthopterin and folic acid.
Identifier: GO:0042558
Synonyms: pteridine and derivative metabolic process; pteridine and derivative metabolism; pteridine-containing compound metabolism
Parent terms: is a metabolic process
Child terms with annotated genes: folic acid-containing compound metabolic process (21); pteridine-containing compound biosynthetic process (18); pteridine-containing compound catabolic process (2); tetrahydrobiopterin metabolic process (1)
